Organism: Homo sapiens
Source: Enrichr library Jensen DISEASES
Set type: genes associated with a disease
Resource: http://diseases.jensenlab.org/

Genes (9):
- FUCA1 (alpha-L-fucosidase 1)
- FUCA2 (alpha-L-fucosidase 2)
- GAA (alpha glucosidase)
- GBE1 (1,4-alpha-glucan branching enzyme 1)
- HEXA (hexosaminidase subunit alpha)
- MAL (mal, T cell differentiation protein (MAL blood group))
- NAGA (alpha-N-acetylgalactosaminidase)
- NAGLU (N-acetyl-alpha-glucosaminidase)
- OPALIN (oligodendrocytic myelin paranodal and inner loop protein)

Gene list: Fucosidosis
